Organism: Drosophila melanogaster
Source: Gene Ontology annotations
Aspect: biological process
Evidence codes: IDA direct assay; IGI genetic interaction; IMP mutant phenotype

Genes annotated directly (18):
- Apc (APC-like): involved in, IGI with Apc2 PMID:12297097
- Apc2 (Adenomatous polyposis coli 2): involved in, IGI with Apc PMID:12297097
- brat (brain tumor): involved in, IMP PMID:16142234; IMP PMID:18342578
- Dhc64C (Dynein heavy chain 64C): involved in, IMP PMID:11056531
- enok (enoki mushroom): involved in, IMP PMID:11231125
- l(3)mbt (lethal (3) malignant brain tumor): involved in, IMP PMID:16142234
- Lis-1 (Lissencephaly-1): involved in, IMP PMID:11056531
- Mcm3 (Minichromosome maintenance 3): involved in, IMP PMID:27283469
- mira (miranda): involved in, IMP PMID:16142234
- N (Notch): involved in, IMP PMID:18342578
- numb (numb): involved in, IMP PMID:16142234; IMP PMID:18342578
- p53 (p53): involved in, IMP PMID:22140513
- pins (partner of inscuteable): involved in, IMP PMID:16142234
- pros (prospero): involved in, IMP PMID:16142234
- Rho1 (Rho1): involved in, IMP PMID:10719887
- Sgt1 (suppressor-of-G2-allele-of-skp1): involved in, IDA PMID:22248825
- wcd (wicked): involved in, IMP PMID:19430468
- Zif (Zinc-finger protein): involved in, IDA PMID:21074726

Further genes annotated to more specific terms (40):
insc CG43324 Lkb1 cnn CycA Cdk1 mgr msps tws sna mts jar wake Galphai eas Pfdn2 par-6 ric8a baz flfl clu CG12605 Kah scrt loco
l(2)gl pon Arl2 tll Gbeta13F Ggamma1 esg ana2 wor mud aPKC Cdc42 Ankle2 Tbcd Cep135

GO term: neuroblast proliferation
The expansion of a neuroblast population by cell division. A neuroblast is any cell that will divide and give rise to a neuron.
Identifier: GO:0007405
Parent terms: is a neural precursor cell proliferation; part of generation of neurons
Child terms with annotated genes: neuroblast division (47)
